Organism: Danio rerio
Source: Alliance of Genome Resources disease annotations
Evidence codes: IEA electronic annotation

Associated genes (1):
- pax8 (paired box 8): implicated via orthology, IEA based on PAX8 (Hsa)

Disease: congenital nongoitrous hypothyroidism 2
A congenital hypothyroidism that has material basis in heterozygous mutation in the PAX8 gene on chromosome 2q13.
Identifier: DOID:0070124
Synonyms: athyreotic hypothyroidism; CHNG2; congenital hypothyroidism due to thyroid dysgenesis; congenital hypothyroidism due to thyroid dysgenesis or hypoplasia
Parent terms: is a autosomal dominant disease; is a thyroid malformation; is a Congenital Nongoitrous Hypothyroidism
